Organism: Mus musculus
Source: Mouse Genome Informatics, Mammalian Phenotype annotations of single-gene genotypes

Genes whose perturbation gives this phenotype (17):
- Pdcd1 (programmed cell death 1): Pdcd1<tm1Hon>/Pdcd1<tm1Hon> PMID:10485649
- Tnf (tumor necrosis factor): Tnf<tm2Gkl>/Tnf<+> PMID:15366373; Tnf<tm2Gkl>/Tnf<+> PMID:18250193; Tnf<em4Boui>/Tnf<+> PMID:33210082
- Fgr (FGR proto-oncogene, Src family tyrosine kinase): Fgr<Mhdaali18>/Fgr<Mhdaali18> PMID:16964445
- ctl: ctl/ctl
- Mmp14 (matrix metallopeptidase 14 (membrane-inserted)): Mmp14<tm1Hbh>/Mmp14<tm1Hbh> PMID:10520996
- Papss2 (3'-phosphoadenosine 5'-phosphosulfate synthase 2): Papss2<bm>/Papss2<bm> PMID:15882565
- Plat (plasminogen activator, tissue): Plat<tm1Mlg>/Plat<tm1Mlg> PMID:11891190
- Chsy1 (chondroitin sulfate synthase 1): Chsy1<tm1Lex>/Chsy1<tm1Lex>
- Tia1 (cytotoxic granule-associated RNA binding protein 1): Tia1<tm1Andp>/Tia1<tm1Andp> PMID:14769925
- Col1a1 (collagen, type I, alpha 1): Col1a1<M1Jrt>/Col1a1<+> PMID:26277094
- Mmp3 (matrix metallopeptidase 3): Mmp3<tm1Mrl>/Mmp3<tm1Mrl> PMID:9433876
- Zap70 (zeta-chain (TCR) associated protein kinase): Zap70<m1Saka>/Zap70<tm1Dlo> PMID:14647385
- Mmp2 (matrix metallopeptidase 2): Mmp2<tm1Ito>/Mmp2<tm1Ito> PMID:17400654
- Sod3 (superoxide dismutase 3, extracellular): Sod3<tm1Mrkl>/Sod3<tm1Mrkl> PMID:15529385
- Mefv (Mediterranean fever): Mefv<tm3.1(MEFV)Chae>/Mefv<tm3.1(MEFV)Chae> PMID:21600797; Mefv<tm4.1(MEFV)Chae>/Mefv<tm4.1(MEFV)Chae> PMID:21600797; Mefv<tm5.1(MEFV)Chae>/Mefv<tm5.1(MEFV)Chae> PMID:21600797
- Zfp36 (zinc finger protein 36): Zfp36<tm1Pjb>/Zfp36<tm1Pjb> PMID:8630730; Zfp36<tm1Pjb>/Zfp36<tm1Pjb> PMID:14769925
- Ank (progressive ankylosis): Ank<ank>/Ank<ank> PMID:10894769

Further genes annotated to more specific terms (91):
- Acan (aggrecan)
- Adam8 (a disintegrin and metallopeptidase domain 8)
- Adamts5 (ADAM metallopeptidase with thrombospondin type 1 motif 5)
- Aif1 (allograft inflammatory factor 1)
- Alox5ap (arachidonate 5-lipoxygenase activating protein)
- Ash1l (ASH1 like histone lysine methyltransferase)
- Bmx (BMX non-receptor tyrosine kinase)
- C1qtnf3 (C1q and tumor necrosis factor related protein 3)
- C1qtnf6 (C1q and tumor necrosis factor related protein 6)
- C3 (complement component 3)
- Cd1d1 (CD1d1 antigen)
- Cd200 (CD200 molecule)
- Cd274 (CD274 antigen)
- Cd276 (CD276 antigen)
- Cd44 (CD44 antigen)
- Cd59a (CD59a antigen)
- Cd69 (CD69 antigen)
- Cdkn1a (cyclin dependent kinase inhibitor 1A)
- Cfb (complement factor B)
- Cfp (complement factor properdin)
- Clec4a2 (C-type lectin domain family 4, member a2)
- Clec5a (C-type lectin domain family 5, member a)
- Ctss (cathepsin S)
- Cxcr2 (C-X-C motif chemokine receptor 2)
- Cytl1 (cytokine-like 1)
- Dgkz (diacylglycerol kinase zeta)
- Dusp1 (dual specificity phosphatase 1)
- Dusp2 (dual specificity phosphatase 2)
- Edil3 (EGF-like repeats and discoidin I-like domains 3)
- F2 (coagulation factor II)
- F2rl1 (F2R like trypsin receptor 1)
- Fcgr1 (Fc receptor, IgG, high affinity I)
- Fcgr2b (Fc receptor, IgG, low affinity IIb)
- Fcgr3 (Fc receptor, IgG, low affinity III)
- Fcgr4 (Fc receptor, IgG, low affinity IV)
- Ffar2 (free fatty acid receptor 2)
- Fpr2 (formyl peptide receptor 2)
- Gpsm3 (G-protein signalling modulator 3 (AGS3-like, C. elegans))
- Ifngr1 (interferon gamma receptor 1)
- Igh-J (immunoglobulin heavy chain, joining region)
- Ighm (immunoglobulin heavy constant mu)
- Il1r1 (interleukin 1 receptor, type I)
- Il1r2 (interleukin 1 receptor, type II)
- Il1rn (interleukin 1 receptor antagonist)
- Il27ra (interleukin 27 receptor, alpha)
- Il6 (interleukin 6)
- Il6st (interleukin 6 signal transducer)
- Irf1 (interferon regulatory factor 1)
- Kit (Kit proto-oncogene receptor tyrosine kinase)
- Ksr1 (kinase suppressor of ras 1)
- Lgals9 (lectin, galactose binding, soluble 9)
- Lrp3 (low density lipoprotein receptor-related protein 3)
- Lta (lymphotoxin A)
- Ltb4r1 (leukotriene B4 receptor 1)
- Ltb4r2 (leukotriene B4 receptor 2)
- Mir140 (microRNA 140)
- Mmd (monocyte to macrophage differentiation-associated)
- Mmp9 (matrix metallopeptidase 9)
- Myd88 (myeloid differentiation primary response gene 88)
- Ndst2 (N-deacetylase/N-sulfotransferase (heparan glucosaminyl) 2)
- Nfkbib (nuclear factor of kappa light polypeptide gene enhancer in B cells inhibitor, beta)
- Nod2 (nucleotide-binding oligomerization domain containing 2)
- Nudt7 (nudix hydrolase 7)
- Panx3 (pannexin 3)
- Pecam1 (platelet/endothelial cell adhesion molecule 1)
- Pglyrp1 (peptidoglycan recognition protein 1)
- Pglyrp2 (peptidoglycan recognition protein 2)
- Pik3cd (phosphatidylinositol-4,5-bisphosphate 3-kinase catalytic subunit delta)
- Pik3cg (phosphatidylinositol-4,5-bisphosphate 3-kinase catalytic subunit gamma)
- Pla1a (phospholipase A1 member A)
- Plau (plasminogen activator, urokinase)
- Plcg2 (phospholipase C, gamma 2)
- Pparg (peroxisome proliferator activated receptor gamma)
- Ptger4 (prostaglandin E receptor 4 (subtype EP4))
- Ptgs1 (prostaglandin-endoperoxide synthase 1)
- Ptgs2 (prostaglandin-endoperoxide synthase 2)
- Ptpn6 (protein tyrosine phosphatase, non-receptor type 6)
- Rasgrp4 (RAS guanyl releasing protein 4)
- Selp (selectin, platelet)
- Socs3 (suppressor of cytokine signaling 3)
- Syvn1 (synovial apoptosis inhibitor 1, synoviolin)
- Tarm1 (T cell-interacting, activating receptor on myeloid cells 1)
- Tcra-J (T cell receptor alpha, joining region)
- Tlr4 (toll-like receptor 4)
- Tmem178 (transmembrane protein 178)
- Tnfsf10 (tumor necrosis factor (ligand) superfamily, member 10)
- Tnfsf13 (tumor necrosis factor (ligand) superfamily, member 13)
- Tnfsf15 (tumor necrosis factor (ligand) superfamily, member 15)
- Tpsb2 (tryptase beta 2)
- Tyk2 (tyrosine kinase 2)
- Tyrobp (TYRO protein tyrosine kinase binding protein)

Phenotype: autoimmune arthritis
autoimmune joint inflammation, marked by changes in the synovial membranes and thickening of articular structures, widespread degeneration of the collagen fibers in connective tissues, and by atrophy and rarefaction of bony structures
Identifier: MP:0002993
Parent terms: is a joint inflammation
Child terms with annotated genes: decreased susceptibility to induced arthritis (62); rheumatoid arthritis (6); increased susceptibility to induced arthritis (35)
